# MP_ABSENT_EYELIDS

Organism: Mus musculus
Source: MSigDB 2026.2.Mm, Mammalian Phenotype Ontology

missing skin folds covering the front of the eyeball when closed

Members (12):
Cecr2, Celsr1, Egfr, Fgfr2, Fras1, Frem1, Frem2, Gab1, Scrib, Tfap2a, Trp63, Zfp750

Exact source: MP:0001341
